ETFB (Homo sapiens): relations recorded in curated interaction databases

ETFB interacts with AARS2 (BioGRID) [PMID 34079125]; ABAT (BioGRID) [PMID 35831314]; ACAD9 (BioGRID) [PMID 32877691]; ACADM (BioGRID) [PMID 15159392]; ACE2 (BioGRID) [PMID 36057605]; ADRB2 (BioGRID) [PMID 23798571]; AIFM1 (IntAct/BioGRID) [PMID 29568061]; AK2 (BioGRID) [PMID 31536960]; AKAP11 (IntAct/BioGRID) [PMID 28514442, 33961781]; ALDH2 (HPRD) [PMID 18319262]; APP (BioGRID) [PMID 21832049]; ASS1 (BioGRID) [PMID 35271311]; ATL3 (IntAct/BioGRID) [PMID 26496610]; ATP6AP2 (IntAct/BioGRID) [PMID 26496610]; AUH (BioGRID) [PMID 32877691]; AURKAIP1 (IntAct/BioGRID) [PMID 29568061]; B2M (IntAct) [PMID 26439010]; BIRC3 (BioGRID) [PMID 30948266]; BLVRB (BioGRID) [PMID 35271311]; BRCA1 (BioGRID) [PMID 34591612]; C1QBP (BioGRID) [PMID 32877691]; C8orf82 (BioGRID) [PMID 32877691, 33961781]; CAPG (BioGRID) [PMID 26344197]; CAV1 (IntAct/BioGRID) [PMID 31980649]; CCDC90B (BioGRID) [PMID 32877691].
ETFB interacts with CFTR (IntAct) [PMID 36012204]; CLEC16A (BioGRID) [PMID 36538041]; CLIP1 (BioGRID) [PMID 35271311]; CLPP (BioGRID) [PMID 31056398, 32628020]; COX14 (IntAct/BioGRID) [PMID 29568061]; COX4I1 (IntAct/BioGRID) [PMID 29568061, 34079125]; CRYAA (BioGRID) [PMID 24453475]; CRYZ (BioGRID) [PMID 31536960, 32877691]; CS (BioGRID) [PMID 32877691, 34079125]; CUL5 (BioGRID) [PMID 31253590]; CUL7 (BioGRID) [PMID 24711643]; DCPS (BioGRID) [PMID 29478914]; DLD (BioGRID) [PMID 22939629]; DLST (IntAct/BioGRID) [PMID 29128334]; DNAJA3 (BioGRID) [PMID 33957083]; DNAJC19 (BioGRID) [PMID 33957083]; DNAJC7 (BioGRID) [PMID 33957083]; DSN1 (IntAct/BioGRID) [PMID 28514442, 33961781]; DSTN (BioGRID) [PMID 35831314]; DYNLT1 (BioGRID) [PMID 26638075]; ETFA (BIND/IntAct/DIP/BioGRID) [PMID 8962055, 15159392, 22939629, 26186194, 26344197, 28514442 and 3 more]; ETFRF1 (IntAct/BioGRID) [PMID 27499296, 28514442, 33961781]; EXD2 (BioGRID) [PMID 32877691]; EYA2 (BioGRID) [PMID 27432908]; FASTKD2 (BioGRID) [PMID 32877691].
ETFB interacts with FASTKD3 (IntAct/BioGRID) [PMID 20869947, 32877691]; FASTKD5 (BioGRID) [PMID 32877691]; FDXR (HPRD) [PMID 18319262]; FHIT (HPRD) [PMID 18319262]; GATD3 (BioGRID) [PMID 32877691]; GCDH (IntAct) [PMID 28062662]; GFM1 (BioGRID) [PMID 32877691]; GFM2 (BioGRID) [PMID 32877691]; GLTP (BioGRID) [PMID 35831314]; GMCL1 (IntAct/BioGRID) [PMID 28514442, 33961781]; GOLT1B (IntAct/BioGRID) [PMID 26496610]; GPX4 (BioGRID) [PMID 26344197]; GRHPR (BioGRID) [PMID 26344197]; GRSF1 (BioGRID) [PMID 29395067, 32877691]; HADH (BioGRID) [PMID 26344197]; HEATR3 (BioGRID) [PMID 35271311]; HEXIM1 (BioGRID) [PMID 29845934]; HINT2 (BioGRID) [PMID 32877691]; HLA-A (IntAct) [PMID 26439010]; HMGCL (BioGRID) [PMID 35831314]; HSCB (IntAct/BioGRID) [PMID 28380382, 33957083]; HSPA9 (BioGRID) [PMID 33957083]; HSPD1 (IntAct/BioGRID/HPRD) [PMID 18319262, 29568061]; HSPE1 (HPRD) [PMID 18319262]; IKBKE (IntAct) [PMID 17353931].
ETFB interacts with INS (BioGRID) [PMID 32457219]; IRF2BPL (BioGRID) [PMID 22939629]; IVD (BioGRID) [PMID 27499296]; KIF14 (BioGRID) [PMID 31586073]; KIF23 (BioGRID) [PMID 31586073]; KNL1 (IntAct/BioGRID) [PMID 28514442, 33961781]; LONP1 (BioGRID) [PMID 32877691]; LRPPRC (IntAct/BioGRID) [PMID 26496610, 32877691]; LRRK2 (IntAct) [PMID 31046837]; MCUB (BioGRID) [PMID 32877691]; MCUR1 (BioGRID) [PMID 32877691]; MDH2 (BioGRID/HPRD) [PMID 18319262, 32877691]; MEPCE (BioGRID) [PMID 29845934]; METTL14 (IntAct/BioGRID) [PMID 29507755]; METTL15 (BioGRID) [PMID 32877691]; METTL17 (BioGRID) [PMID 32877691]; MGST3 (IntAct) [PMID 29568061]; MRM1 (BioGRID) [PMID 29568061]; MRPL11 (BioGRID) [PMID 32877691]; MRPL58 (BioGRID) [PMID 32877691]; MRPS12 (BioGRID) [PMID 32877691]; MRPS26 (BioGRID) [PMID 32877691]; MRRF (BioGRID) [PMID 32877691]; MTERF3 (BioGRID) [PMID 32877691]; MTFMT (BioGRID) [PMID 32877691].
ETFB interacts with MTG2 (BioGRID) [PMID 32877691]; MTIF2 (BioGRID) [PMID 32877691]; MTIF3 (BioGRID) [PMID 32877691]; MTNAP1 (BioGRID) [PMID 32877691]; MTRES1 (BioGRID) [PMID 32877691]; MTRF1 (BioGRID) [PMID 32877691]; MTRF1L (BioGRID) [PMID 32877691]; MTRFR (BioGRID) [PMID 32877691]; NDUFAB1 (IntAct/BioGRID) [PMID 28514442, 33961781]; NGRN (BioGRID) [PMID 32877691]; NR2C2 (BioGRID) [PMID 30463901]; NTRK1 (BioGRID) [PMID 25921289]; OTC (BioGRID) [PMID 32877691]; PDHA1 (BioGRID) [PMID 34079125]; PDK1 (IntAct/BioGRID) [PMID 29568061]; PGM2 (BioGRID) [PMID 35831314]; PHGDH (BioGRID) [PMID 35271311]; PITPNB (BioGRID) [PMID 26344197]; PLCH1 (IntAct/BioGRID) [PMID 28514442, 33961781]; PLEKHA4 (BioGRID) [PMID 31091453]; PMPCA (BioGRID) [PMID 32877691]; PMPCB (BioGRID) [PMID 32877691]; PPIA (BioGRID) [PMID 31536960, 35831314]; PRKACB (IntAct/BioGRID) [PMID 28514442, 33961781]; PRKAR1B (IntAct/BioGRID) [PMID 28514442, 33961781].
ETFB interacts with PRKN (BioGRID) [PMID 35256949, 35509820]; PRMT1 (BioGRID) [PMID 34728620]; RABGGTA (BioGRID) [PMID 26344197]; RAF1 (BioGRID) [PMID 36244648]; RAP1GDS1 (BioGRID) [PMID 33961781]; RER1 (BioGRID) [PMID 35271311]; RHOA (BioGRID) [PMID 31871319]; RHOB (BioGRID) [PMID 31871319]; RHOG (BioGRID) [PMID 31871319]; RMND1 (BioGRID) [PMID 32877691]; RPN2 (BioGRID) [PMID 36168628]; RPUSD3 (BioGRID) [PMID 32877691]; RPUSD4 (BioGRID) [PMID 32877691]; RYBP (IntAct/BioGRID) [PMID 34316702]; SCO1 (IntAct/BioGRID) [PMID 29568061]; SFXN1 (IntAct/BioGRID) [PMID 29568061]; SLIRP (BioGRID) [PMID 32877691]; SOD1 (IntAct/BioGRID) [PMID 29128334]; SPRTN (BioGRID) [PMID 33567341]; SSBP1 (BioGRID) [PMID 32877691]; STAT1 (IntAct) [PMID 26966684]; STAU1 (BioGRID) [PMID 23125841]; SURF1 (BioGRID) [PMID 32877691]; SWSAP1 (IntAct) [PMID 31665741]; TACO1 (BioGRID) [PMID 32877691].
ETFB interacts with TAPBP (IntAct) [PMID 26439010]; TAPBPL (IntAct) [PMID 26439010]; TBRG4 (BioGRID) [PMID 32877691]; TCTE1 (IntAct) [PMID 26638075]; TEFM (BioGRID) [PMID 32877691]; TFAM (BioGRID) [PMID 32877691]; TMEM70 (BioGRID) [PMID 32877691]; TMT1A (BioGRID) [PMID 34079125]; TRIM67 (BioGRID) [PMID 36215168]; TRMT61B (IntAct/BioGRID) [PMID 29568061]; TRUB2 (BioGRID) [PMID 32877691]; TSFM (BioGRID) [PMID 32877691]; TUBB8 (BioGRID) [PMID 33961781]; TUFM (BioGRID) [PMID 32877691]; VWA8 (BioGRID) [PMID 32877691]; WDR5 (BioGRID) [PMID 33022573]; XPO1 (BioGRID) [PMID 26673895]; ZDHHC5 (IntAct) [PMID 31402609]; ZFP36L1 (IntAct) [PMID 36931259]; ZRANB1 (BioGRID) [PMID 35944360].
ETFB is affected by FAD(3-) (IntAct) [PMID 8525056, 8962055, 14681455, 17941859, 25416781]; adenosine 5'-monophosphate(2-) (IntAct) [PMID 8525056, 8962055, 14681455, 17941859, 25416781].
ETFB is in a complex with ETFA (IntAct) [PMID 8525056, 8962055, 14681455, 17941859, 25416781].